Disease: nonsyndromic congenital nail disorder 3
Species: Xenopus tropicalis
Database: Alliance of Genome Resources disease annotations
Description: A nonsyndromic congenital nail disorder that is characterized by white discoloration of the nails.
Identifier: DOID:0080081
Synonyms: LEUKONYCHIA TOTALIS AND/OR PARTIALIS; NDNC3; PLCD1-RELATED CONDITION
Parent terms: is a autosomal dominant disease; is a autosomal recessive disease; is a nonsyndromic congenital nail disorder; is a Leukonychia Totalis
Evidence codes: IEA electronic annotation

Associated genes (1):
- plcd1 (phospholipase C delta 1): implicated via orthology, IEA based on PLCD1 (Hsa)
